establishment of protein localization to peroxisome
Sus scrofa, Gene Ontology annotations

The directed movement of a protein to a specific location in a peroxisome.

Identifier: GO:0072663
Synonyms: establishment of protein localisation to peroxisome
Parent terms: is a establishment of protein localization to organelle
Child terms with annotated genes: protein targeting to peroxisome (6); protein import into peroxisome matrix (9); protein import into peroxisome membrane (5)
Aspect: biological process
Evidence codes: IEA electronic annotation

Genes annotated directly (1):
- PEX19 (peroxisomal biogenesis factor 19): involved in, IEA

Further genes annotated to more specific terms (14):
PEX10, USP9X, RAB8B, PEX16, PEX12, PEX6, LONP2, PEX3, PEX1, PEX14, PEX7, PEX2, ZFAND6, PEX26
